Phenotype: Posterior pituitary agenesis
Species: Homo sapiens
Database: Human Phenotype Ontology gene annotations
Description: Absence of the neurohypophysis owing to a developmental defect.
Identifier: HP:0011756
Synonyms: Neurohypophysis agenesis
Parent terms: is a Posterior pituitary dysgenesis

Genes with this phenotype in their diseases (3):
- MAU2 (MAU2 sister chromatid cohesion factor): Cornelia de Lange syndrome 7 (OMIM:621570, 1/11)
- MTHFR (methylenetetrahydrofolate reductase): Isolated exencephaly (ORPHA:563612, occasional)
- VANGL2 (VANGL planar cell polarity protein 2): Isolated exencephaly (ORPHA:563612, occasional)
